Organism: Mus musculus
Source: Enrichr library Allen Brain Atlas
Set type: genes expressed above or below the brain average in a brain structure
Resource: http://www.brain-map.org/

Up-regulated or higher (301):
KIAA2018, Lancl3, Cdr2, Cubn, Cep43, Nsfl1c, Krtdap, Aspscr1, Hecw1, Ap2m1, Cast, Casp3, Mtr, Hdac6, Tmx3, Ldhd, Pafah1b3, Sncg, Lgals1, Grsf1, Lipa, Fam169a, Mcam, Csk, Ntn1,
Ankrd55, Slc16a5, ZNF804B, Daam2, Tmem179, Apeh, Pdcl3, Gjd2, C1ORF233, En1, Slc18a3, Hspb8, Coq3, Prss56, Minpp1, C2cd2, Ascc1, Ghsr, Hcrtr1, Vps18, Fah, Tph2, Adamts6, Tmem185a, Cd99l2,
Adam19, Cbln4, Pdcd2, Rb1cc1, Scgb3a2, Cideb, Slc17a8, Rragb, Ppip5k2, Eya1, Abraxas2, Phkg2, Cops3, Cryba2, Synj2bp, M6pr, Slc5a7, Plekhg4, Galc, Slc45a1, Slc38a2, Dennd1b, Tspan6, Ankle2, Tbx6,
Ptbp2, Casq1, Coq6, Esrrb, Cpt1a, Vapb, Rnf170, C14ORF166, Ret, Rbpj, Apoc2, Pgrmc2, NAT6, Vwa5b1, Apoo, Nsun4, Gabra6, Snx6, Mrpl19, Kdm4d, Ccne1, Sync, Fam8a1, Cpa5, Etnk2,
Cd72, Usp8, Atg9b, Tnfrsf21, Helt, Psmd1, Colgalt1, Prox2, Zfp639, Slco3a1, Fam184a, Kif3a, Prkra, C2ORF43, Tubgcp3, Ddah1, Mxd1, Fam3c, Gpx5, Htr1a, Pdcd6, Asnsd1, Chdh, Rcan3, Cpa3,
Dach1, Gabrq, Asl, Ss18, Wwp2, C18ORF54, Dync2h1, Lrrc38, Erp44, ZNF454, Mon1b, Bltp3a, Slc10a4, Rfx7, Slc22a23, Icmt, Cdhr2, Ankrd6, Lhx4, Apold1, Slc39a13, Gga2, Lrrtm2, Adamts10, Spin4,
Sec24a, Cdr2l, Wnt5a, Ndc80, Map2k3, Kcnk9, Rps17, Dynlt3, Zfp3, Ier3ip1, Ppargc1b, Optn, Hjurp, Degs1, Tle2, Hsdl1, Gch1, C11ORF84, Ppl, Pla2g6, Ecel1, Rtl5, Rit2, Mrpl54, Lefty2,
Tspan12, Slc13a2, Manba, Slc37a2, Amtn, Supv3l1, Gfra1, Klf11, Anxa2, Isl1, Plekhm3, Sh2d7, Recql5, Ugdh, Ano4, Capn2, Rest, Fcgr2b, ZNF665, Sfn, Bbs4, Zbtb7b, Sirt4, Stc2, Pptc7,
Hexd, Ap3s2, Gns, Rab11a, Ccdc78, Tspan17, Col4a2, Inhbb, Psmb1, Atpaf2, Tmem39a, Iqcj, Brf2, Jak1, Myom3, Cdh22, Pcbp4, Rufy4, Xcr1, Slc6a4, Nap1l3, Dnajc1, Lgals3bp, Tmem126b, Rassf8,
Cspp1, Spp1, Tns1, Ywhaz, Sema3d, Trp53, Trip11, Itgb1, Lonp2, Esr2, Hps1, Acp6, Ppp1r3f, Acly, Sc5d, Parp4, Asb5, Copg2, Ift46, Lrrc8c, Zfp2, Tm4sf20, Pcdhac1, Th, Patl2,
Atpsckmt, Msn, Exoc5, Mcrip1, Zbtb2, Osbpl9, Gatad1, Ipo8, Commd2, Zcchc17, Kcnj14, Psen1, Msh6, Mark4, Ddc, Pde3a, Rtn4ip1, Xrcc3, Edil3, Epas1, Dap3, Dffa, Slc18a2, Pacrg, Ndufc1,
Lsr, Gyg1, C9ORF9, Bbx, Slc2a4, Psme1, Ccdc89, Nemp1, Acaca, Clcn5, Prss21, Ppp1r3d, Stx3, Nop10, Popdc1, Atp8a2, Dmp1, Aicda, Akr1b1, Antkmt, Atg5, Chodl, Trmt112, Txn1, Ankrd35,
Postn

Down-regulated or lower (300):
A3galt2, Abca9, Acbd7, Acp3, Acss1, Actn2, Adamts13, Adra2a, Alas2, Alpi, Amdhd2, Ankar, Apex2, Arhgef26, Asb9, Atad5, Atf7ip2, Atp23, Atp7a, Axin2, B9d1, Bcdin3d, Bcl2l14, Bet1l, Bhlha9,
Bsnd, Bspry, C10ORF62, C15ORF48, C17ORF50, C1ORF146, C1ORF162, C1ORF53, C1qb, C2ORF81, C3, C5ORF47, C6ORF201, C7ORF62, C8ORF74, Ca13, Calhm4, Calml4, Ccdc122, Ccdc17, Ccdc182, Ccnb2, Cd209b, Cd7, Cdca7,
Cdh19, Cdkl3, Cep57l1, Chrng, Cib3, Cldn10, Cldn22, Cldn8, Clrn1, Cmtm7, Cnot6, Commd1, Cplx4, Cpxm2, Creb3l2, Crygc, Ctsz, Cyb5d2, Cpn1, Dctpp1, Dmrta1, Dock8, Dpy19l2, Dtx2, Duoxa2,
DUSP13, Ecm2, Ednrb, Ermap, Errfi1, Etaa1, F10, Fabp4, Faf1, Faim, Fam161b, Fam162b, Fbp1, Fbp2, Fbxl18, Foxc1, Foxo1, Foxr1, Frmd6, Ftcd, Ftsj1, Gabra2, Gcat, Ggh, Ggt6,
Glrx2, Gna14, Gnrh1, Grpel2, Gstk1, Gtf2a1, Gxylt1, H2az2, Hal, Hc, Heyl, Hipk4, Hnrnpa2b1, Hoxc5, Hspg2, Htr7, Hyal4, Hycc1, Il17b, Il17rd, Il1rap, Il24, Inpp5d, Itk, Itpripl1,
Izumo1, Izumo3, Jag1, Jrk, Kcnk6, Kcns2, KIAA2022, Kif11, Kif17, Kif18b, Kif3b, Kif6, Krt34, Krt39, Krt7, Krt76, Krt8, Lcn12, Lcp2, Lgsn, Lipc, Lipn, Llph, LOC100129520, Lox,
Lrrc23, Lrrc66, Ly86, Ly96, Mageb18, Gck, Med9, Megf10, Megf6, Mei4, Mep1b, Mfap4, Mgam, Mid1, Miox, Mmp2, Mmp28, Mogat1, Mpzl2, Mtx1, Mybpc2, Myo5c, Nans, Napepld, Nasp,
Nat8, Nhej1, Nipal1, Nkain3, Nkd1, Nlrp3, Nrn1l, Nup50, Obscn, Or13j1, Or4d5, Or4k1, Or51a7, Or51f2, Or52l1, Or5a1, Or6b1, Orc1, Osmr, Otop1, Papolb, Pard3b, Parp9, Pbx1, Pck2,
Phkg1, Pi15, Piwil4, Plcb2, Plxnd1, Podn, Pola1, Polr1f, Polr2g, Pou4f2, Ppp1r3a, Ppp1r42, Prkd3, Prss58, Prx, Psd4, Ptgis, Pus3, Qrfp, Rab32, Rbmx2, Rbp3, Rfc4, Rlbp1, Rnase10,
Rpia, Rptn, Sack1e, Sash1, Sdr42e1, Sdr9c7, Serpina10, Sh2d4a, Shc1, Shc4, Sil1, Slc15a2, Slc16a3, Slc16a7, Slc17a3, Slc25a30, Slc25a45, Slc35e4, Slc41a2, Slco4c1, Smarce1, Smpx, Snx4, Sp6, Sp7,
Srpk3, Stag3, Stard8, Strc, Sycp1, Syngr4, Taar6, TAS2R4, TAS2R60, Tdrd3, Tent5d, Tgm1, Thbs1, Tigd5, Tlr6, Tmem150b, Tmem167, Tmem247, Tmem37, Tmprss11f, Tnfsf15, Traf4, Trdn, Trim50, Trp53rkb,
Trpm8, Tsga13, Tssk4, Ttc9b, Ttll3, Ttll6, Tubal3, Ube2w, Umod, Uqcrq, Vangl1, Vegfc, Vwde, Wdr38, Wdr41, Wdr62, Xrcc2, Zbtb44, Zbtb8b, Zfp422, ZNF14, ZNF286A, ZNF567, ZNF705A, Zscan10

Gene list: oculomotor nucleus, main part
